# abnormal rectum morphology

Organism: Mus musculus (genes given as human orthologs)
Source: Harmonizome dataset MPO Gene-Phenotype Associations
Set type: phenotype
Association: gene-phenotype associations from phenotyping studies of knockout mice
Measurement: association by various assays depending on phenotype

any structural anomaly of the terminal portion of the intestinal tube adjacent to the anus (Mammalian Phenotype Ontology, MP_0000492)

Genes (36):
RUNX1T1 TP63 AXIN1 WNT5A LTBP4 PLAU AHR ABL1 MGAT2 IL6ST SMAD3 PCSK5 FGF10 GNAI2 SLC26A3 ARAF RAD23B SALL4 FREM1 AGR2 KRT8 PLG APC JAK3 IL2
IL10 EFEMP1 HOXD13 ERRFI1 MUC2 FGFR2 NFIL3 GDF11 LOXL1 MARK2 HOXA13

Link: http://www.informatics.jax.org/searches/Phat.cgi?id=MP:0000492
